Disease: developmental and epileptic encephalopathy 104
Species: Drosophila melanogaster
Database: Alliance of Genome Resources disease annotations
Description: A developmental and epileptic encephalopathy characterized by developmental delay in the first few months of life and drug-resistant focal and generalized tonic-clonic seizures that has material basis in heterozygous mutation in the ATP6V0A1 on chromosome 17q21.
Identifier: DOID:0070390
Synonyms: DEE104; early infantile epileptic encephalopathy 104
Parent terms: is a autosomal dominant disease; is a developmental and epileptic encephalopathy
Evidence codes: IEA electronic annotation

Associated genes (5):
- Vha100-1 (Vacuolar H[+] ATPase 100kD subunit 1): implicated via orthology, IEA based on ATP6V0A1 (Hsa)
- Vha100-2 (Vacuolar H[+] ATPase 100kD subunit 2): implicated via orthology, IEA based on ATP6V0A1 (Hsa)
- Vha100-3 (Vacuolar H[+] ATPase 100kD subunit 3): implicated via orthology, IEA based on ATP6V0A1 (Hsa)
- Vha100-4 (Vacuolar H[+] ATPase 100kD subunit 4): implicated via orthology, IEA based on ATP6V0A1 (Hsa)
- Vha100-5 (Vacuolar H[+] ATPase 100kD subunit 5): implicated via orthology, IEA based on ATP6V0A1 (Hsa)
